Organism: Sus scrofa
Source: Gene Ontology annotations
Aspect: molecular function
Evidence codes: IBA biological aspect of ancestor

Genes annotated directly (1):
- BGLAP (bone gamma-carboxyglutamate protein): enables, IBA

GO term: hydroxyapatite binding
Binding to hydroxyapatite, the calcium phosphate mineral of formula Ca10(PO4)6(OH)2 found both in rocks of nonorganic origin and as a component of bone and dentin.
Identifier: GO:0046848
Synonyms: hydroxylapatite binding
Parent terms: is a small molecule binding
